Organism: Homo sapiens
Source: ChEA3 tissue library, pancreas
Content: genes co-expressed with the factor in samples of this tissue

Co-expressed genes (300):
RAB3GAP2, NSF, USO1, AKAP11, EFR3A, NBR1, SERINC3, PREPL, IFNAR1, EDEM3, PALM2AKAP2, PAPSS2, CPNE3, PABPC1P4, ARB2A, CHM, IGIP, ZNF252P, ACVR1, ZMYND11, KLHDC10, LMBRD2, DENND11, MEGF9, ATP10D,
CLOCK, ASXL2, VPS41, DDI2, GPD1L, CREBL2, DNAJC6, HEATR5B, NR3C2, WASHC4, ARFIP1, GCG, PPP3CB, FNDC3A, LIMCH1, MGAT4A, SIK2, KIFAP3, KIDINS220, STXBP5, ZNF41, PTPN3, AFF4, BCL2L2, SOS2,
DCTN4, UBR3, ZFP3, LACC1, ARFGEF2, SSR1, AC073621.2, CYP2U1, ATP7A, SLC30A8, TASOR, RBL2, OSBP, NRCAM, CYB561D1, NR3C1, TMEM181, RIN2, ACLY, TBC1D5, AP1G1, ZHX3, SEC31A, BMI1, ATP6V1B2,
CGGBP1, SKIC3, PPP4R3B, P4HA2, EFL1, ZBTB41, GOPC, HCFC2, UFL1, ZDHHC2, ZNF132, C6orf89, VSTM4, VWA5A, SGCB, AHCYL1, BTRC, PLCXD3, JAK1, ELP1, UBR1, SLC38A4, APPBP2, ADAMTS12, FAM47E-STBD1,
PIGN, THNSL1, CPA3, NUDT12, TRAPPC8, NEK9, ATF2, CPD, CLCN3, MTMR6, PEX12, ZHX1, ANXA6, RP11-73B2.6, SNAP91, PARM1, RP11-554D14.4, EFCAB14, LONP2, PDE4DIP, DYRK3, STAM2, RAB3GAP1, WDR47, UBE3C,
IQGAP1, SH3GL2, TMOD2, PCNX1, SACM1L, ACBD3, SEC22B, SCG2, PTCHD3P1, RRAGA, SLC39A6, COL6A3, TOM1L1, AF186192.5, HADHA, ATRN, CHGB, PJA2, STAT3, CCDC47, SRBD1, MANEA, SETD7, TEX2, TRMT1L,
EDNRA, ALDH9A1, ALDH1A1, KLHL2, MMAA, RP11-554D14.2, INA, KIF3B, ARHGEF3, KDM7A, LINC02693, TMED7-TICAM2, TMEM168, C2CD4A, ABCD3, LNPK, VAT1L, SYT11, SOCS5, EXOC5, PRUNE2, ZFP62, LIG4, PAPOLA, PLPBP,
GNG12, EPS15, SNX19, NEBL, AKT3, NBEA, DIRAS2, RALGAPB, ELAPOR1, CD59, PDCD6IP, CREB1, MIA3, VPS37A, COPA, RBM18, COL15A1, RNF20, BMPR2, WNT5A, PUM2, BLTP1, HADHB, ZNF81, TSLIG3A,
AC016717.1, TMED8, LMAN1, ATG2B, KLHL41, SEC23B, WDR7, COPB2, NFIL3, FYCO1, OCRL, SCARB2, UNC13A, BBS7, TSPYL5, FAP, PTEN, WDR5B, IFT46, CPNE4, IL6ST, AL022345.7, ATP2C1, RABEP1, EPRS1,
HOOK1, CERK, DHFR2, VLDLR, ZDHHC21, MTMR7, CLTC, TRIM44, CHUK, ZFYVE9, EDIL3, IL1R1, ARFGEF1, STARD13, MAP2, ENAM, MYO1D, GOLPH3L, MMUT, BMAL1, PPM1E, PLSCR4, ESM1, STXBP3, FMOD,
ATP6V1C1, DYNC1I2, BICRAL, METTL14, AMIGO1, RRM2B, PAM, RAB9B, P4HA3, SLC7A2, PPP2CB, FBXL4, ZNF512, ENOX2, PCSK1, ADAR, ZFP92, RASGRF1, TRIQK, NIPAL2, TRAPPC11, FKTN, TRPA1, MKLN1, RANBP2,
ETV1, SEC62, APH1B, CNTN5, ATP9A, MYO5A, RIC8B, ZC3H11A, KIF13A, TRIM4, SLC4A10, BMP5, PRRC1, CREB3L2, CHRNB2, LMBRD1, MED23, MON2, FITM2, SYT13, CLINT1, UBXN4, CPO, MYCBP2, TGOLN2

Transcription factor: ZBTB38 (zinc finger and BTB domain containing 38)
